Organism: Rattus norvegicus
Source: Gene Ontology annotations
Aspect: biological process
Evidence codes: IEA electronic annotation; ISO sequence orthology

Genes annotated directly: acts upstream of or within, ISO (7):
Hey2, Hey1, Ube4b, Chd7, Ccm2l, Heg1, Nkx2-5

Genes annotated directly: involved in, ISO (6):
Dll4, Eng, Nrg1, Rbpj, Tgfb2, Tgfbr1

Genes annotated directly: involved in, IEA; ISO (4):
Foxh1, Med1, Bmpr1a, Notch1

GO term: ventricular trabecula myocardium morphogenesis
The process in which the anatomical structures of the trabecular cardiac ventricle muscle are generated and organized.
Identifier: GO:0003222
Parent terms: is a ventricular cardiac muscle tissue morphogenesis; is a heart trabecula morphogenesis
